GO term: dermatan sulfate proteoglycan metabolic process
Species: Danio rerio
Database: Gene Ontology annotations
Description: The chemical reactions and pathways involving dermatan sulfate proteoglycans, which consist of a core protein linked to a dermatan sulfate glycosaminoglycan. The dermatan sulfate chain is composed of the repeating disaccharide unit beta-(1,4)-D-hexuronic acid-beta-(1,3)-N-acetyl-D-galactosamine. The former can be a mixture of sulfated and nonsulfated D-glucuronic and L-iduronic acids, and the latter can be O-sulfated.
Identifier: GO:0050655
Synonyms: chondroitin sulfate B proteoglycan metabolic process; chondroitin sulfate B proteoglycan metabolism; dermatan sulfate proteoglycan metabolism; dermatan sulphate proteoglycan metabolic process; dermatan sulphate proteoglycan metabolism
Parent terms: is a proteoglycan metabolic process
Aspect: biological process
Evidence codes: IBA biological aspect of ancestor; ISS sequence or structural similarity

Genes annotated directly (2):
- chst14 (carbohydrate sulfotransferase 14): involved in, ISS; IBA
- dsela (dermatan sulfate epimerase like a): involved in, IBA
